Organism: Homo sapiens
Source: miEAA, GO Annotations indirect mature

microRNAs (130):
hsa-miR-8080 hsa-miR-4722-3p hsa-miR-204-5p hsa-miR-4762-3p hsa-miR-582-5p hsa-miR-769-3p hsa-miR-656-3p hsa-miR-6822-5p hsa-miR-6816-3p hsa-miR-4713-3p hsa-miR-6808-5p hsa-miR-3613-3p hsa-miR-6783-3p hsa-miR-3140-3p hsa-miR-6840-3p hsa-miR-92b-3p hsa-miR-548t-5p hsa-miR-6890-3p hsa-miR-499b-3p hsa-miR-499a-3p hsa-miR-5006-3p hsa-miR-1827 hsa-miR-548n hsa-miR-5585-3p hsa-miR-580-3p
hsa-miR-6867-5p hsa-miR-1281 hsa-miR-4279 hsa-miR-943 hsa-miR-10b-5p hsa-miR-6513-3p hsa-miR-92a-3p hsa-miR-6750-5p hsa-miR-4521 hsa-miR-450b-3p hsa-miR-1247-3p hsa-miR-6736-3p hsa-miR-1237-3p hsa-miR-4772-3p hsa-miR-101-3p hsa-miR-885-3p hsa-miR-29a-5p hsa-miR-32-5p hsa-miR-6893-5p hsa-miR-5692a hsa-miR-219b-3p hsa-miR-6506-5p hsa-miR-1304-3p hsa-miR-6802-3p hsa-miR-623
hsa-miR-34a-3p hsa-miR-4465 hsa-miR-1976 hsa-miR-573 hsa-miR-7847-3p hsa-miR-23a-5p hsa-miR-211-5p hsa-miR-124-3p hsa-miR-548az-5p hsa-miR-6742-3p hsa-miR-5694 hsa-miR-4252 hsa-miR-510-3p hsa-miR-6739-5p hsa-miR-6852-5p hsa-miR-3616-5p hsa-miR-203a-3p hsa-miR-1297 hsa-miR-16-5p hsa-miR-190a-3p hsa-miR-8485 hsa-miR-3153 hsa-miR-4728-3p hsa-miR-455-3p hsa-miR-4695-3p
hsa-miR-6832-3p hsa-miR-3689d hsa-miR-25-3p hsa-miR-1277-5p hsa-miR-6733-5p hsa-miR-3920 hsa-miR-23b-5p hsa-miR-655-5p hsa-miR-6727-3p hsa-miR-6086 hsa-miR-660-3p hsa-miR-139-3p hsa-miR-4768-3p hsa-miR-6134 hsa-miR-1264 hsa-miR-638 hsa-miR-5584-5p hsa-miR-1343-3p hsa-miR-26b-5p hsa-miR-766-5p hsa-miR-5011-5p hsa-miR-4537 hsa-miR-377-5p hsa-miR-5700 hsa-miR-6770-5p
hsa-miR-448 hsa-miR-6880-5p hsa-miR-940 hsa-miR-363-3p hsa-miR-8055 hsa-miR-6787-3p hsa-miR-6829-3p hsa-miR-8062 hsa-miR-4722-5p hsa-miR-1197 hsa-miR-34c-3p hsa-miR-4755-5p hsa-miR-1253 hsa-miR-3192-3p hsa-miR-511-3p hsa-miR-619-5p hsa-miR-765 hsa-miR-367-3p hsa-miR-223-5p hsa-miR-548l hsa-miR-9500 hsa-miR-4485-5p hsa-miR-6747-3p hsa-miR-302f hsa-miR-6851-5p
hsa-miR-665 hsa-miR-26a-5p hsa-miR-574-5p hsa-miR-431-5p hsa-miR-6791-3p

microRNA set: atrioventricular valve development (GO:0003171)
